Transcription factor: ZNF114 (zinc finger protein 114)
Species: Homo sapiens
Database: ChEA3 tissue library, lymphatic
Content: genes co-expressed with the factor in samples of this tissue

Co-expressed genes (300):
RP11-449H3.3, SRFBP1, BLOC1S5, NPAP1P2, ZNF568, FYTTD1, ZNF619, UEVLD, DNAAF10, C9orf85, SPIN3, ARSK, TPM3, ZNF674, ZNF790, ZNF221, FUT2BP, SMAP1, PRR23C, ARL14EP, BNIP3P28, GIN1, PPP5D1P, HSP90AB7P, ZSCAN16,
CCR6, CRPPA, COMMD2, PLEKHA8P1, SNX19P2, CYP20A1, KAT7, GPR82, WBP2NL, TRIM5, ZNF669, DSTNP2, HAP1, SPC25, TEC, RP11-496H15.2, FXN, PAAF1, FBXO36, FLJ42102, CACNG8, TRIM61, RP11-380G5.3, EEF1GP5, TOR1A,
RPL23AP38, MEIOC, INPP5B, RP11-468E2.4, SLIRP-OT1, PARP11, AC016712.1, ABHD13, ZNF285, ELAC1, UQCRHL, RPL15P18, SNAP29, CTD-2313D3.1, ZFP36L1, PAK2, ZKSCAN3, ZNF660, LY6G5C, AQP6, AF111168.1, EEF1GP8, ZNF85, RP11-365F18.3, LTB,
LYRM2, CDC42, BRCC3, SNX19P3, GGACT, YWHAZ, FBXO48, ACTR3C, PRR19, CENPL, PINX1, OR7E94P, MSANTD4, MED10, SP100, ISCA2, TAPBP, RPSAP17, ACTG1P21, CDKL1, DUSP11, ECHDC1, SAMTOR, RPL10P3, RPL21P65,
MRPL48, RP13-198D9.4, TMPRSS11BNL, MRPS17P1, STK17B, PPHLN1, IL4I1, SRBD1, GLIPR2, TMEM68, HSPA8P9, H3P36, CCNDBP1, HARBI1, POLR1G, FRG1BP, HCFC2, RP11-16E23.4, C18ORF21, B9D2, MED19, RRP8, SH3BGRL3, CTD-3018O17.6, POLH,
CATSPERH, HMGB1P8, TMSB4XP4, MESD, MS4A10, RP5-859M6.1, SANBR, RP3-499B10.3, TBCCD1, XRCC4, SRI, MKRN2, KCNA7, RP11-531F16.3, TBK1, RPS19P3, RPL29P25, CASP6, PCDHA10, SDHAF4, UTP23, TMEM60, TMPPE, RP11-526D8.11, BEND2,
RPL9P2, AUNIP, GUSBP5, AQR, MAPDA, MTCO1P15, DR1, RP11-382D8.5, RP11-220D10.1, ZUP1, SLC35G6, CA13, ZNF16, MTBP, RPAP3, LDHBP1, RP11-599B13.6, PPIAP29, UBIAD1, SLU7, ZBTB3, NEMF, MAPRE1P1, PIBF1, ZNF492,
CEP135, VTI1A, VMA21, NUDCD2, ZNF880, CLNK, RSAD2, ZNF830, CFAP107, RP11-809N15.3, ATAD2B, PHAX, MAGOHB, EIF3EP2, CTC-543D15.1, CRLF3, ZNF578, GPR18, DDX52, YWHAQP5, PPIAP11, DDX60, KIF6, PCDHA9, DYNC1LI1,
GSTT4, RP11-383G6.4, EEF1E1, ARIH2OS, COMMD7, KB-1396H2.2, CFAP97D1, AC027612.3, CTC-359D24.3, CA6, FAM185BP, ZNF620, PCDHB1, TMEM156, TTC27, HNRNPMP1, ZCWPW2, TMEM216, TYW5, CTC-451P13.1, KIT, PCMT1, MOB3A, YWHABP2, RPL5P5,
FAM120B, IZUMO2, HMGN2P4, AC012454.4, RPS6P20, SFR1, GNAI3, WDR53, TPM3P6, SEMA4F, ZNF292, RHNO1, ATP5MGL, RP11-90P5.1, CEACAM22P, TMEM223, C17orf75, AC010886.2, NME6, SLC19A4P, TMEM40, TIMM10B, INGX, RP11-231P20.6, AGBL4,
ECD, MTCO3P21, RPS27AP2, C1GALT1, BCAS2P2, BCAS1, POLR1F, DNAJC28, ATF7IP2, SPRTN, RP11-302M6.4, AP3M1, ZNF677, ZSCAN25, MAS1, RP11-77H9.1, RP11-25I15.1, TM4SF20, SELENOT, RP5-1000K24.2, SMARCE1P3, POC1B, STN1, PPIL6, RPUSD3,
MYL12A, TSPAN31, INIP, CNPY4, CNOT4, SLC3A1, PRSS40A, ZNF281, PXMP4, RNF34, TSSC2, SCYL3, RP1-168P16.3, RAD51B, RHBG, PDSS2, ARMC8, CNOT7, RP11-586D19.1, HMGB1P9, C10orf88, RP13-93L13.2, SLC28A2, RP11-544A12.5, UBE2D3
